# Holoprosencephaly MP:0005157

Organism: Mus musculus
Source: Enrichr library MGI Mammalian Phenotype Level 4 2024
Set type: genes associated with a phenotype
Resource: http://www.informatics.jax.org/

Genes (42):
- B9d1 (B9 protein domain 1)
- Cc2d2a (coiled-coil and C2 domain containing 2A)
- Cdon (cell adhesion associated, oncogene regulated)
- Cep164 (centrosomal protein 164)
- Chtop (chromatin target of PRMT1)
- Col2a1 (collagen, type II, alpha 1)
- Cripto (cripto, EGF-CFC family member)
- Crkl (Crk like proto-oncogene, adaptor protein)
- Dctn5 (dynactin 5)
- Disp1 (dispatched RND transporter family member 1)
- Dync2h1 (dynein cytoplasmic 2 heavy chain 1)
- Dync2i1 (dynein 2 intermediate chain 1)
- Fat1 (FAT atypical cadherin 1)
- Foxh1 (forkhead box H1)
- Foxp4 (forkhead box P4)
- Gas1 (growth arrest specific 1)
- Hhat (hedgehog acyltransferase)
- Hic1 (hypermethylated in cancer 1)
- Ift172 (intraflagellar transport 172)
- Katnb1 (katanin p80 (WD40-containing) subunit B 1)
- Lrp2 (low density lipoprotein receptor-related protein 2)
- MORC2
- Nodal (nodal growth differentiation factor)
- Nosip (nitric oxide synthase interacting protein)
- Pgap1 (post-GPI attachment to proteins 1)
- Pign (phosphatidylinositol glycan anchor biosynthesis, class N)
- Prdm15 (PR domain containing 15)
- Psph (phosphoserine phosphatase)
- Rpgrip1l (Rpgrip1-like)
- Shh (sonic hedgehog signaling molecule)
- Six3 (sine oculis-related homeobox 3)
- Smad2 (SMAD family member 2)
- Smo (smoothened, frizzled class receptor)
- Stil (Scl/Tal1 interrupting locus)
- Tctn1 (tectonic family member 1)
- Tctn3 (tectonic family member 3)
- Tgif1 (TGFB-induced factor homeobox 1)
- Trappc10 (trafficking protein particle complex 10)
- Ttbk2 (tau tubulin kinase 2)
- Vax1 (ventral anterior homeobox 1)
- Wdr11 (WD repeat domain 11)
- Zic2 (zinc finger protein of the cerebellum 2)
